Organism: Schizosaccharomyces pombe
Source: PomBase single-locus phenotype annotations

Genes whose perturbation gives this phenotype (1):
- rdh54 (ATP-dependent DNA translocase Rdh54): rdh54-70%-deleted (other, Not assayed or wild type, microscopy) PMID:21084840

Further genes annotated to more specific terms (14):
akr1, atg1, atg14, atg7, bqt1, bqt2, csn1, kms1, rap1, rec8, rik1, sey1, taz1, tht1

Phenotype: abnormal nuclear morphology during meiosis I
A physical cellular phenotype in which the size, shape, or structure of the nucleus is abnormal during the first meiotic nuclear division.
Identifier: FYPO:0005651
Synonyms: abnormal nuclear morphology during first meiotic nuclear division; deformed nucleus during meiosis I; nuclear morphology defects during meiosis I
Parent terms: is a abnormal nuclear morphology during meiotic cell cycle
Child terms with annotated genes: abnormal horsetail nucleus morphology (14)
